Organism: Homo sapiens
Source: ChEA3 tissue library, endocrine glands
Content: genes co-expressed with the factor in samples of this tissue

Co-expressed genes (300):
AP000350.6, UAP1L1, FBXO28, TNFRSF10D, SPATA25, CNTF, AC006355.3, ATP13A3, ZNF207, ALOXE3, CREBRF, FKBP15, DLX2, AFF4, LATS2, AC004945.1, DIP2B, TSC1, APOBEC4, SRP72P2, WDR26, WASHC5, UBR4, RP11-456P18.2, LRRC37A15P,
FNIP1, WASHC2C, SNX8, ZBTB40, NHLH1, SNAPC1, TNKS2, RP11-397P13.6, RB1CC1, IQCJ, UBR5, ATP6V1C1, SNX16, C8orf88, NPM1P26, SLC23A1, MYSM1, GNPDA1, WASHC2A, SACK1G, POU1F1, SLFN12, RC3H2, RP11-430G17.1, NPTN,
CEP295NL, ADNP2, HEXB, ASXL2, RP11-365D23.2, TRPM7, CRY1, MED1, CHD2, RP11-1281K21.1, USP32, DVL2, OR7E100P, ST13P21, NUTM2E, AP5Z1, RBM19, DCDC2C, PPRC1, EPG5, PIP5K1A, RIMOC1, PRNP, CTSA, ZC3H11A,
KDM5C, OGFOD1P1, NOC3L, KLRC3, SLCO1B3, ATG14, STX3, CCDC169-SOHLH2, ZFYVE26, RP1-138B7.4, LAMP1, UTP20, GALR2, KISS1, CREB5, FOXD4L6, ZNF670, TEX10, CEP162, IGF2R, TMBIM6, RP11-737O24.3, POU5F1P4, RP1-102G20.2, MAFG,
RP11-361M10.3, QSOX2, KRT18P4, OVGP1, RP11-18B3.3, OR10V2P, KLHL24, CHM, HRH1, REC114, AMOTL2, SH2D5, NEMP1, TET3, ERBIN, OR2L13, CALHM4, MAP3K19, KIDINS220, RP11-686D22.7, IQCJ-SCHIP1, PRDX3P3, POU2F1, ATP8A2P2, OR2L2,
TCF24, RPS20P35, RP11-686D22.3, GPR176, POU4F3, RP11-767N6.2, CICP16, RP11-1006G14.5, ZNF79, NR1D2, ELK1, CBX5P1, TRHR, SBNO1, CCNT1, PUM1, TMEM74, UBXN7, RPL12P24, SLC25A44, MICU1, NFAT5, SON, ARCN1, CIAO2AP2,
TFAP2E, CWC22, AC093616.4, LHX4, TAF2, PSMA2P1, ASH1L, RNF114, PEA15, RP11-392O18.2, KYAT1, CH17-260O16.1, ATF7IP, ZNF322P1, SNX32, TP53INP1, GTF2H1, RP11-536L3.4, SLC7A5P1, RP11-45M22.4, CAMSAP2, FNDC11, TRIM60P19, OSBPL8, PATL1,
IMMP1LP3, ATP6V1H, VPS41, MPP3, MXD1, PLPP4, FLCN, PRPS1P2, GATAD2B, HNRNPC, RP1-232L22__A.1, RP11-46A10.8, WASHC4, ZNF654, MARK2P8, AC068491.3, GOLT1A, UBN1, GEM, LRRC8E, KRT8P29, AC007279.2, GPATCH3, RP5-1065J22.4, AP004290.1,
MCTP1, FREY1, SNAI1, MED13, GPR79P, RP11-697E2.7, CLTC, CCNT2, LY96, ADAM11, SIRT1, RP11-393I2.2, ATG12, MTCO1P4, RAB3GAP2, AMDHD2, SWT1, CDC42P5, TATDN1P1, RLF, GPBP1L1, ULBP2, AC079112.1, GBF1, ULBP1,
CTNS, RP11-564C24.1, ZBED6, DDX6, CDK5R1, RP6-99M1.1, RAB5CP2, IL31RA, VAC14, TMEM95, ZNF281, ATF4, SLC12A6, HEATR1, SRFBP1, XRN1, GAD2, AP001331.1, LZTFL1, RP11-544O24.2, CD164, LGALS8, HCFC1, CLK3P2, SLC6A15,
ATG3, ASS1P12, TEX13D, CYP2T3P, TSC22D2, TMPRSS15, KHDC4, CBARP, ASAP1, LRPPRC, RRAGC, OGA, RFPL4A, TMED7-TICAM2, ZNF292, GHC-602D8.2, KDM6A, ATP6V0D1, TAS2R10, OPN5, RP11-463D19.2, RNF185, RP11-811O14.1, GBA1, PDC,
SLC3A2, BACH1, CSGALNACT2, TRIM37, AOC2, MFSD1, CLCA3P, AGFG1, SMG1P2, GNL3LP1, KPNA4, CHRM4, MAP3K9, TRAPPC8, MEX3C, PPT1, SIGLEC18P, FOXD3, EIF3FP1, MTND1P5, CCDC17, SCYL2, NUP98, RP11-529H22.1, RBM12

Transcription factor: TEAD1 (TEA domain transcription factor 1)
